# protein catabolic process in the vacuole

Organism: Homo sapiens
Source: miEAA, miRPathDB GO Biological process mature

microRNAs (1):
hsa-miR-27a-3p
